Organism: Homo sapiens
Source: Enrichr library Rare Diseases AutoRIF Gene Lists
Set type: genes associated with a disease
Resource: https://amp.pharm.mssm.edu/geneshot/

Genes (84):
- CD79A (CD79a molecule)
- PKLR (pyruvate kinase L/R)
- SLC4A2 (solute carrier family 4 member 2)
- BCL2 (BCL2 apoptosis regulator)
- SPTBN1 (spectrin beta, non-erythrocytic 1)
- GATA1 (GATA binding protein 1)
- COIL (coilin)
- TMOD1 (tropomodulin 1)
- AGT (angiotensinogen)
- PGM1 (phosphoglucomutase 1)
- SPTB (spectrin beta, erythrocytic)
- NAV1 (neuron navigator 1)
- PGD (phosphogluconate dehydrogenase)
- BCR (BCR activator of RhoGEF and GTPase)
- CD59 (CD59 molecule (CD59 blood group))
- SCD (stearoyl-CoA desaturase)
- HLA-B (major histocompatibility complex, class I, B)
- BOLL (boule RNA binding protein)
- EPB41L2 (erythrocyte membrane protein band 4.1 like 2)
- TRPC4 (transient receptor potential cation channel subfamily C member 4)
- RHO (rhodopsin)
- DAO (D-amino acid oxidase)
- UGT1A1 (UDP glucuronosyltransferase family 1 member A1)
- ABO (ABO, alpha 1-3-N-acetylgalactosaminyltransferase and alpha 1-3-galactosyltransferase)
- PECAM1 (platelet and endothelial cell adhesion molecule 1)
- CD36 (CD36 molecule (CD36 blood group))
- ICAM1 (intercellular adhesion molecule 1)
- RHAG (Rh associated glycoprotein)
- SLC4A1 (solute carrier family 4 member 1 (Diego blood group))
- TPM3 (tropomyosin 3)
- TTN (titin)
- CD5 (CD5 molecule)
- SRI (sorcin)
- TMOD3 (tropomodulin 3)
- JAK2 (Janus kinase 2)
- POLE (DNA polymerase epsilon, catalytic subunit)
- NFE2 (nuclear factor, erythroid 2)
- F3 (coagulation factor III, tissue factor)
- SLC4A3 (solute carrier family 4 member 3)
- KIN (Kin17 DNA and RNA binding protein)
- MEFV (MEFV innate immunity regulator, pyrin)
- UPF1 (UPF1 RNA helicase and ATPase)
- GPI (glucose-6-phosphate isomerase)
- ANK1 (ankyrin 1)
- HP (haptoglobin)
- ACKR1 (atypical chemokine receptor 1 (Duffy blood group))
- HAMP (hepcidin antimicrobial peptide)
- GET1 (guided entry of tail-anchored proteins factor 1)
- EPB41L1 (erythrocyte membrane protein band 4.1 like 1)
- TNF (tumor necrosis factor)
- MYC (MYC proto-oncogene, bHLH transcription factor)
- HBB (hemoglobin subunit beta)
- MAK (male germ cell associated kinase)
- PIEZO1 (piezo type mechanosensitive ion channel component 1 (Er blood group))
- GAA (alpha glucosidase)
- CMBL (carboxymethylenebutenolidase homolog)
- L3MBTL1 (L3MBTL histone methyl-lysine binding protein 1)
- POR (cytochrome p450 oxidoreductase)
- EPB41 (erythrocyte membrane protein band 4.1)
- XK (X-linked Kx blood group antigen, Kell and VPS13A binding protein)
- COL4A5 (collagen type IV alpha 5 chain)
- HBA2 (hemoglobin subunit alpha 2)
- PAGE3 (PAGE family member 3)
- SCN5A (sodium voltage-gated channel alpha subunit 5)
- SPTA1 (spectrin alpha, erythrocytic 1)
- ADAMTS13 (ADAM metallopeptidase with thrombospondin type 1 motif 13)
- MARS1 (methionyl-tRNA synthetase 1)
- CR1 (complement C3b/C4b receptor 1 (Knops blood group))
- CA2 (carbonic anhydrase 2)
- ANG (angiogenin)
- AMMECR1 (AMMECR nuclear protein 1)
- HBD (hemoglobin subunit delta)
- GYPC (glycophorin C (Gerbich blood group))
- IDS (iduronate 2-sulfatase)
- MAG (myelin associated glycoprotein)
- CD47 (CD47 molecule)
- KCNN4 (potassium calcium-activated channel subfamily N member 4)
- EPB42 (erythrocyte membrane protein band 4.2)
- G6PD (glucose-6-phosphate dehydrogenase)
- GCA (grancalcin)
- KCNA4 (potassium voltage-gated channel subfamily A member 4)
- CD58 (CD58 molecule)
- BLM (BLM RecQ like helicase)
- PIP (prolactin induced protein)

Set: Hereditary elliptocytosis
